Organism: Caenorhabditis elegans
Source: Alliance of Genome Resources disease annotations
Evidence codes: IEA electronic annotation

Associated genes (1):
- prdh-1 (Proline dehydrogenase 1, mitochondrial): implicated via orthology, IEA based on slgA (Dme); IEA based on PRODH (Hsa)

Disease: hyperprolinemia type 1
A hyperprolinemia that has material basis in homozygous or compound heterozygous mutation in the proline dehydrogenase gene on chromosome 22q11.
Identifier: DOID:0080542
Synonyms: HPI; Hyperprolinemia Type I; HYRPRO1; proline dehydrogenase deficiency; proline hydrogenase deficiency; proline oxidase deficiency
Parent terms: is a autosomal recessive disease; is a hyperprolinemia
